cellular response to transforming growth factor beta stimulus (GO:0071560)
Homo sapiens, miEAA, GO Annotations indirect mature

microRNAs (709):
hsa-let-7a-5p, hsa-let-7b-5p, hsa-let-7c-3p, hsa-let-7c-5p, hsa-let-7d-3p, hsa-let-7d-5p, hsa-let-7f-5p, hsa-let-7g-5p, hsa-miR-1-3p, hsa-miR-100-3p, hsa-miR-100-5p, hsa-miR-101-3p, hsa-miR-101-5p, hsa-miR-103a-2-5p, hsa-miR-103a-3p, hsa-miR-105-5p, hsa-miR-106a-3p, hsa-miR-106a-5p, hsa-miR-106b-5p, hsa-miR-107, hsa-miR-10a-5p, hsa-miR-10b-5p, hsa-miR-1179, hsa-miR-1184, hsa-miR-1205,
hsa-miR-1207-5p, hsa-miR-122-5p, hsa-miR-1224-5p, hsa-miR-1226-3p, hsa-miR-1231, hsa-miR-1237-3p, hsa-miR-1237-5p, hsa-miR-1238-3p, hsa-miR-124-3p, hsa-miR-1244, hsa-miR-1245b-3p, hsa-miR-1247-3p, hsa-miR-1247-5p, hsa-miR-1252-5p, hsa-miR-1253, hsa-miR-1255a, hsa-miR-1255b-5p, hsa-miR-125a-3p, hsa-miR-125b-1-3p, hsa-miR-126-3p, hsa-miR-126-5p, hsa-miR-1260b, hsa-miR-1262, hsa-miR-1263, hsa-miR-1265,
hsa-miR-1267, hsa-miR-1269a, hsa-miR-127-3p, hsa-miR-127-5p, hsa-miR-1271-5p, hsa-miR-1273h-5p, hsa-miR-1277-5p, hsa-miR-1279, hsa-miR-128-1-5p, hsa-miR-128-2-5p, hsa-miR-128-3p, hsa-miR-1283, hsa-miR-1285-3p, hsa-miR-129-1-3p, hsa-miR-129-2-3p, hsa-miR-129-5p, hsa-miR-1304-3p, hsa-miR-1304-5p, hsa-miR-1307-3p, hsa-miR-130a-3p, hsa-miR-130b-3p, hsa-miR-130b-5p, hsa-miR-132-3p, hsa-miR-1321, hsa-miR-1323,
hsa-miR-133a-5p, hsa-miR-1343-3p, hsa-miR-1343-5p, hsa-miR-135b-5p, hsa-miR-136-3p, hsa-miR-136-5p, hsa-miR-137-3p, hsa-miR-138-5p, hsa-miR-140-5p, hsa-miR-142-3p, hsa-miR-142-5p, hsa-miR-143-3p, hsa-miR-143-5p, hsa-miR-144-3p, hsa-miR-145-3p, hsa-miR-145-5p, hsa-miR-146a-5p, hsa-miR-146b-5p, hsa-miR-149-3p, hsa-miR-154-3p, hsa-miR-154-5p, hsa-miR-155-5p, hsa-miR-15a-5p, hsa-miR-15b-5p, hsa-miR-16-5p,
hsa-miR-17-3p, hsa-miR-17-5p, hsa-miR-181a-5p, hsa-miR-181b-5p, hsa-miR-181c-5p, hsa-miR-181d-5p, hsa-miR-182-5p, hsa-miR-1827, hsa-miR-183-3p, hsa-miR-183-5p, hsa-miR-185-5p, hsa-miR-186-5p, hsa-miR-18a-3p, hsa-miR-18a-5p, hsa-miR-190a-3p, hsa-miR-192-3p, hsa-miR-192-5p, hsa-miR-193b-3p, hsa-miR-193b-5p, hsa-miR-194-5p, hsa-miR-195-5p, hsa-miR-196a-3p, hsa-miR-199a-5p, hsa-miR-19a-3p, hsa-miR-19b-3p,
hsa-miR-200a-3p, hsa-miR-200b-3p, hsa-miR-200c-3p, hsa-miR-202-3p, hsa-miR-202-5p, hsa-miR-203a-5p, hsa-miR-203b-3p, hsa-miR-204-3p, hsa-miR-204-5p, hsa-miR-2054, hsa-miR-206, hsa-miR-208a-3p, hsa-miR-208a-5p, hsa-miR-208b-5p, hsa-miR-20a-5p, hsa-miR-20b-5p, hsa-miR-21-5p, hsa-miR-211-5p, hsa-miR-2115-3p, hsa-miR-2116-5p, hsa-miR-214-3p, hsa-miR-215-5p, hsa-miR-216a-3p, hsa-miR-216a-5p, hsa-miR-217-5p,
hsa-miR-218-1-3p, hsa-miR-218-5p, hsa-miR-22-3p, hsa-miR-22-5p, hsa-miR-221-3p, hsa-miR-223-3p, hsa-miR-223-5p, hsa-miR-2276-3p, hsa-miR-2276-5p, hsa-miR-2355-3p, hsa-miR-2355-5p, hsa-miR-23a-3p, hsa-miR-23a-5p, hsa-miR-23b-3p, hsa-miR-23b-5p, hsa-miR-24-3p, hsa-miR-25-3p, hsa-miR-26a-5p, hsa-miR-26b-5p, hsa-miR-27a-3p, hsa-miR-27a-5p, hsa-miR-27b-3p, hsa-miR-2909, hsa-miR-296-3p, hsa-miR-296-5p,
hsa-miR-29a-3p, hsa-miR-29b-1-5p, hsa-miR-29b-3p, hsa-miR-29c-3p, hsa-miR-29c-5p, hsa-miR-3065-5p, hsa-miR-3074-5p, hsa-miR-30a-3p, hsa-miR-30a-5p, hsa-miR-30b-3p, hsa-miR-30b-5p, hsa-miR-30c-1-3p, hsa-miR-30c-2-3p, hsa-miR-30c-5p, hsa-miR-30d-3p, hsa-miR-30d-5p, hsa-miR-30e-3p, hsa-miR-30e-5p, hsa-miR-31-3p, hsa-miR-3120-5p, hsa-miR-3122, hsa-miR-3124-3p, hsa-miR-3127-3p, hsa-miR-3128, hsa-miR-3130-3p,
hsa-miR-3134, hsa-miR-3135b, hsa-miR-3140-3p, hsa-miR-3147, hsa-miR-3148, hsa-miR-3150a-3p, hsa-miR-3153, hsa-miR-3156-5p, hsa-miR-3157-5p, hsa-miR-3158-5p, hsa-miR-3159, hsa-miR-3160-3p, hsa-miR-3162-5p, hsa-miR-3171, hsa-miR-3174, hsa-miR-3175, hsa-miR-3182, hsa-miR-3183, hsa-miR-3185, hsa-miR-3187-5p, hsa-miR-3191-5p, hsa-miR-3194-3p, hsa-miR-32-5p, hsa-miR-320a-3p, hsa-miR-323a-3p,
hsa-miR-324-3p, hsa-miR-326, hsa-miR-328-3p, hsa-miR-329-3p, hsa-miR-330-3p, hsa-miR-330-5p, hsa-miR-335-3p, hsa-miR-335-5p, hsa-miR-338-5p, hsa-miR-33a-3p, hsa-miR-340-5p, hsa-miR-3529-3p, hsa-miR-3529-5p, hsa-miR-3606-3p, hsa-miR-3609, hsa-miR-361-3p, hsa-miR-361-5p, hsa-miR-3612, hsa-miR-3613-3p, hsa-miR-3614-3p, hsa-miR-3615, hsa-miR-3616-5p, hsa-miR-3619-3p, hsa-miR-3619-5p, hsa-miR-362-3p,
hsa-miR-3622a-5p, hsa-miR-3652, hsa-miR-3664-3p, hsa-miR-3667-3p, hsa-miR-3667-5p, hsa-miR-367-5p, hsa-miR-3671, hsa-miR-3674, hsa-miR-3680-3p, hsa-miR-3681-3p, hsa-miR-3686, hsa-miR-3689a-3p, hsa-miR-3689b-3p, hsa-miR-3689c, hsa-miR-369-3p, hsa-miR-3692-3p, hsa-miR-3714, hsa-miR-371b-3p, hsa-miR-374a-3p, hsa-miR-374a-5p, hsa-miR-374b-3p, hsa-miR-374b-5p, hsa-miR-375-3p, hsa-miR-376a-3p, hsa-miR-376a-5p,
hsa-miR-376c-3p, hsa-miR-377-3p, hsa-miR-378a-3p, hsa-miR-378g, hsa-miR-379-5p, hsa-miR-382-5p, hsa-miR-3908, hsa-miR-3909, hsa-miR-3910, hsa-miR-3911, hsa-miR-3913-5p, hsa-miR-3915, hsa-miR-3924, hsa-miR-3926, hsa-miR-3927-3p, hsa-miR-3928-3p, hsa-miR-3928-5p, hsa-miR-3929, hsa-miR-3934-5p, hsa-miR-3941, hsa-miR-3944-5p, hsa-miR-3973, hsa-miR-3977, hsa-miR-421, hsa-miR-422a,
hsa-miR-423-5p, hsa-miR-424-5p, hsa-miR-425-5p, hsa-miR-4252, hsa-miR-4256, hsa-miR-4270, hsa-miR-4279, hsa-miR-4282, hsa-miR-4284, hsa-miR-4288, hsa-miR-429, hsa-miR-4290, hsa-miR-4292, hsa-miR-4297, hsa-miR-4307, hsa-miR-4318, hsa-miR-4328, hsa-miR-4423-3p, hsa-miR-4425, hsa-miR-4427, hsa-miR-4430, hsa-miR-4433a-3p, hsa-miR-4433b-5p, hsa-miR-4441, hsa-miR-4446-5p,
hsa-miR-4452, hsa-miR-4455, hsa-miR-4469, hsa-miR-4477a, hsa-miR-4478, hsa-miR-4480, hsa-miR-4486, hsa-miR-4487, hsa-miR-4488, hsa-miR-4503, hsa-miR-4504, hsa-miR-4505, hsa-miR-450a-1-3p, hsa-miR-450b-5p, hsa-miR-4514, hsa-miR-4524a-5p, hsa-miR-4524b-5p, hsa-miR-4528, hsa-miR-4534, hsa-miR-4539, hsa-miR-455-5p, hsa-miR-4635, hsa-miR-4638-5p, hsa-miR-4643, hsa-miR-4646-3p,
hsa-miR-4646-5p, hsa-miR-4649-3p, hsa-miR-4652-3p, hsa-miR-466, hsa-miR-4666b, hsa-miR-4667-5p, hsa-miR-4668-5p, hsa-miR-4672, hsa-miR-4677-5p, hsa-miR-4680-3p, hsa-miR-4680-5p, hsa-miR-4684-3p, hsa-miR-4684-5p, hsa-miR-4685-5p, hsa-miR-4689, hsa-miR-4690-3p, hsa-miR-4690-5p, hsa-miR-4691-5p, hsa-miR-4692, hsa-miR-4693-5p, hsa-miR-4695-5p, hsa-miR-4697-5p, hsa-miR-4699-3p, hsa-miR-4700-5p, hsa-miR-4701-3p,
hsa-miR-4704-3p, hsa-miR-4704-5p, hsa-miR-4709-3p, hsa-miR-4714-3p, hsa-miR-4717-3p, hsa-miR-4720-3p, hsa-miR-4720-5p, hsa-miR-4722-5p, hsa-miR-4723-3p, hsa-miR-4724-5p, hsa-miR-4728-5p, hsa-miR-4729, hsa-miR-4731-5p, hsa-miR-4736, hsa-miR-4739, hsa-miR-4743-3p, hsa-miR-4747-5p, hsa-miR-4751, hsa-miR-4753-3p, hsa-miR-4753-5p, hsa-miR-4755-5p, hsa-miR-4756-5p, hsa-miR-4760-5p, hsa-miR-4762-3p, hsa-miR-4763-3p,
hsa-miR-4764-5p, hsa-miR-4766-5p, hsa-miR-4768-3p, hsa-miR-4768-5p, hsa-miR-4774-5p, hsa-miR-4775, hsa-miR-4776-3p, hsa-miR-4777-3p, hsa-miR-4778-5p, hsa-miR-4781-5p, hsa-miR-4783-5p, hsa-miR-4789-3p, hsa-miR-4793-3p, hsa-miR-4793-5p, hsa-miR-4795-3p, hsa-miR-4795-5p, hsa-miR-4796-3p, hsa-miR-4799-3p, hsa-miR-4803, hsa-miR-485-5p, hsa-miR-487b-3p, hsa-miR-490-3p, hsa-miR-491-5p, hsa-miR-495-3p, hsa-miR-495-5p,
hsa-miR-496, hsa-miR-497-5p, hsa-miR-498-5p, hsa-miR-499a-3p, hsa-miR-499a-5p, hsa-miR-5001-3p, hsa-miR-5002-3p, hsa-miR-5004-5p, hsa-miR-5006-3p, hsa-miR-5011-3p, hsa-miR-5011-5p, hsa-miR-503-5p, hsa-miR-504-3p, hsa-miR-504-5p, hsa-miR-505-3p, hsa-miR-506-3p, hsa-miR-507, hsa-miR-508-5p, hsa-miR-5088-3p, hsa-miR-5093, hsa-miR-510-5p, hsa-miR-511-3p, hsa-miR-513a-3p, hsa-miR-513c-3p, hsa-miR-515-5p,
hsa-miR-516a-3p, hsa-miR-516b-3p, hsa-miR-5186, hsa-miR-5187-3p, hsa-miR-5189-5p, hsa-miR-518a-5p, hsa-miR-518c-5p, hsa-miR-5190, hsa-miR-5193, hsa-miR-5196-3p, hsa-miR-5196-5p, hsa-miR-519d-3p, hsa-miR-519e-5p, hsa-miR-520d-5p, hsa-miR-520g-3p, hsa-miR-524-5p, hsa-miR-526b-3p, hsa-miR-526b-5p, hsa-miR-527, hsa-miR-541-5p, hsa-miR-544a, hsa-miR-545-3p, hsa-miR-548a-3p, hsa-miR-548ae-3p, hsa-miR-548ah-3p,
hsa-miR-548ah-5p, hsa-miR-548aj-3p, hsa-miR-548am-3p, hsa-miR-548an, hsa-miR-548ao-5p, hsa-miR-548aq-3p, hsa-miR-548ar-3p, hsa-miR-548at-5p, hsa-miR-548av-3p, hsa-miR-548ax, hsa-miR-548az-3p, hsa-miR-548c-3p, hsa-miR-548e-3p, hsa-miR-548f-3p, hsa-miR-548g-3p, hsa-miR-548j-3p, hsa-miR-548n, hsa-miR-548o-3p, hsa-miR-548s, hsa-miR-548x-3p, hsa-miR-555, hsa-miR-557, hsa-miR-558, hsa-miR-5580-3p, hsa-miR-5581-5p,
hsa-miR-5582-3p, hsa-miR-5582-5p, hsa-miR-5585-5p, hsa-miR-5586-5p, hsa-miR-5588-5p, hsa-miR-5589-3p, hsa-miR-5590-5p, hsa-miR-562, hsa-miR-5685, hsa-miR-5690, hsa-miR-5691, hsa-miR-5692a, hsa-miR-5692b, hsa-miR-5692c, hsa-miR-5693, hsa-miR-5698, hsa-miR-572, hsa-miR-573, hsa-miR-574-3p, hsa-miR-574-5p, hsa-miR-578, hsa-miR-5787, hsa-miR-581, hsa-miR-582-3p, hsa-miR-582-5p,
hsa-miR-590-3p, hsa-miR-590-5p, hsa-miR-592, hsa-miR-593-3p, hsa-miR-593-5p, hsa-miR-595, hsa-miR-603, hsa-miR-607, hsa-miR-6073, hsa-miR-6076, hsa-miR-6081, hsa-miR-6083, hsa-miR-612, hsa-miR-6131, hsa-miR-615-3p, hsa-miR-6165, hsa-miR-618, hsa-miR-619-3p, hsa-miR-622, hsa-miR-623, hsa-miR-624-3p, hsa-miR-632, hsa-miR-633, hsa-miR-637, hsa-miR-642a-5p,
hsa-miR-644a, hsa-miR-646, hsa-miR-6499-3p, hsa-miR-650, hsa-miR-6504-3p, hsa-miR-6507-5p, hsa-miR-651-3p, hsa-miR-6512-3p, hsa-miR-6513-5p, hsa-miR-656-3p, hsa-miR-660-3p, hsa-miR-661, hsa-miR-663a, hsa-miR-663b, hsa-miR-664a-3p, hsa-miR-665, hsa-miR-670-3p, hsa-miR-671-5p, hsa-miR-6720-5p, hsa-miR-6724-5p, hsa-miR-6731-5p, hsa-miR-6732-5p, hsa-miR-6733-5p, hsa-miR-6734-3p, hsa-miR-6735-3p,
hsa-miR-6736-5p, hsa-miR-6739-5p, hsa-miR-6741-3p, hsa-miR-6742-3p, hsa-miR-6744-5p, hsa-miR-6748-5p, hsa-miR-6749-3p, hsa-miR-675-5p, hsa-miR-6752-3p, hsa-miR-6752-5p, hsa-miR-6754-5p, hsa-miR-6756-3p, hsa-miR-6757-5p, hsa-miR-6759-5p, hsa-miR-6763-5p, hsa-miR-6764-3p, hsa-miR-6768-5p, hsa-miR-6769b-3p, hsa-miR-6770-5p, hsa-miR-6773-5p, hsa-miR-6778-3p, hsa-miR-6779-5p, hsa-miR-6780a-5p, hsa-miR-6783-3p, hsa-miR-6785-5p,
hsa-miR-6788-5p, hsa-miR-6791-3p, hsa-miR-6791-5p, hsa-miR-6792-3p, hsa-miR-6792-5p, hsa-miR-6793-3p, hsa-miR-6793-5p, hsa-miR-6795-3p, hsa-miR-6796-3p, hsa-miR-6797-3p, hsa-miR-6799-5p, hsa-miR-6800-3p, hsa-miR-6805-3p, hsa-miR-6806-3p, hsa-miR-6808-5p, hsa-miR-6809-3p, hsa-miR-6814-3p, hsa-miR-6814-5p, hsa-miR-6817-3p, hsa-miR-6818-3p, hsa-miR-6824-3p, hsa-miR-6825-5p, hsa-miR-6826-3p, hsa-miR-6829-3p, hsa-miR-6831-5p,
hsa-miR-6832-3p, hsa-miR-6833-3p, hsa-miR-6836-3p, hsa-miR-6837-5p, hsa-miR-6838-5p, hsa-miR-6844, hsa-miR-6846-3p, hsa-miR-6846-5p, hsa-miR-6848-5p, hsa-miR-6849-3p, hsa-miR-6852-3p, hsa-miR-6852-5p, hsa-miR-6858-5p, hsa-miR-6860, hsa-miR-6867-5p, hsa-miR-6868-3p, hsa-miR-6872-5p, hsa-miR-6873-3p, hsa-miR-6877-5p, hsa-miR-6878-5p, hsa-miR-6883-5p, hsa-miR-6884-3p, hsa-miR-6884-5p, hsa-miR-6887-3p, hsa-miR-6888-3p,
hsa-miR-6890-3p, hsa-miR-6892-3p, hsa-miR-6893-5p, hsa-miR-6895-3p, hsa-miR-7-5p, hsa-miR-708-5p, hsa-miR-7106-5p, hsa-miR-7108-5p, hsa-miR-7110-3p, hsa-miR-7112-5p, hsa-miR-7113-3p, hsa-miR-7113-5p, hsa-miR-7150, hsa-miR-7153-5p, hsa-miR-7158-3p, hsa-miR-7160-5p, hsa-miR-7162-5p, hsa-miR-744-5p, hsa-miR-761, hsa-miR-764, hsa-miR-766-3p, hsa-miR-766-5p, hsa-miR-7843-3p, hsa-miR-7844-5p, hsa-miR-7847-3p,
hsa-miR-7849-3p, hsa-miR-7851-3p, hsa-miR-7852-3p, hsa-miR-8055, hsa-miR-8057, hsa-miR-8061, hsa-miR-8063, hsa-miR-8066, hsa-miR-8070, hsa-miR-8082, hsa-miR-8083, hsa-miR-8084, hsa-miR-8085, hsa-miR-8089, hsa-miR-8485, hsa-miR-873-5p, hsa-miR-876-3p, hsa-miR-887-5p, hsa-miR-890, hsa-miR-892a, hsa-miR-921, hsa-miR-922, hsa-miR-92a-3p, hsa-miR-92b-3p, hsa-miR-93-5p,
hsa-miR-933, hsa-miR-939-3p, hsa-miR-939-5p, hsa-miR-940, hsa-miR-942-3p, hsa-miR-942-5p, hsa-miR-944, hsa-miR-96-5p, hsa-miR-98-5p
